Organism: Homo sapiens
Source: Enrichr library GeDiPNet 2023
Set type: genes associated with a disease
Resource: http://gedipnet.bicnirrh.res.in/

Genes (10):
BRD4, SMC1A, TAF6, UTP23, KMT2A, HDAC8, NIPBL, SMC3, SETD5, RAD21

Gene set: Cornelia De Lange Syndrome
